microRNA set: CDC37
Species: Homo sapiens
Database: miEAA, NPInter mature

microRNAs (2):
- hsa-miR-155-3p
- hsa-miR-1181
